Organism: Saccharomyces cerevisiae S288C
Source: Gene Ontology annotations
Aspect: biological process
Evidence codes: IMP mutant phenotype

Genes annotated directly (1):
- PPH22 (phosphoprotein phosphatase 2A catalytic subunit PPH22): involved in, IMP (part of G2/M transition of mitotic cell cycle; occurs in chromosome, telomeric region) PMID:25387524

GO term: negative regulation of ribonucleoprotein complex localization
Any process that stops, prevents, or reduces the frequency, rate or extent of ribonucleoprotein complex localization.
Identifier: GO:2000198
Synonyms: negative regulation of cellular ribonucleoprotein complex localization; negative regulation of establishment and maintenance of ribonucleoprotein complex localization; negative regulation of ribonucleoprotein complex localisation; negative regulation of RNP localization
Parent terms: is a negative regulation of cellular process; is a regulation of ribonucleoprotein complex localization
Regulates: negatively regulates ribonucleoprotein complex localization
